# retinitis pigmentosa 44

Organism: Homo sapiens
Source: GenCC gene-disease validity submissions

Genes (1):
- RGR (retinal G protein coupled receptor): limited (semidominant, Ambry Genetics); limited (unknown, Labcorp Genetics (formerly Invitae)) PMID:10581022 PMID:11431696; limited (autosomal dominant, G2P) PMID:10581022 PMID:27748892; limited (autosomal dominant, PanelApp Australia) PMID:10581022 PMID:27623334; 1 more

Identifier: MONDO:0013414
